Organism: Homo sapiens
Source: Harmonizome dataset KEA Substrates of Kinases
Set type: kinase
Association: substrate-kinase associations from low-throughput or high-throughput phosphoproteomics data
Measurement: association by data aggregation

Genes (9):
NUP98, SGK1, GRIN1, DDR1, PIN1, NEK9, RBL2, RPS6KB1, CDK7

Set: NEK6
NIMA-related kinase 6. The protein encoded by this gene is a kinase required for progression through the metaphase portion of mitosis. Inhibition of the encoded protein can lead to apoptosis. This protein also can enhance tumorigenesis by suppressing tumor cell senescence. Several transcript variants encoding a few different isoforms have been found for this gene. [provided by RefSeq, Oct 2011] (NCBI Entrez Gene Database, 10783)
Link: http://www.ncbi.nlm.nih.gov/gene/10783
